sulfiredoxin activity
Arabidopsis thaliana, Gene Ontology annotations

Catalysis of the reaction: peroxiredoxin-(S-hydroxy-S-oxocysteine) + ATP + 2 R-SH = peroxiredoxin-(S-hydroxycysteine) + ADP + phosphate + R-S-S-R.

Identifier: GO:0032542
Synonyms: peroxiredoxin-(S-hydroxy-S-oxocysteine) reductase activity; sulphiredoxin activity
Parent terms: is a antioxidant activity; is a oxidoreductase activity, acting on a sulfur group of donors
Aspect: molecular function
Evidence codes: IBA biological aspect of ancestor; IEA electronic annotation

Genes annotated directly (1):
- SRX (sulfiredoxin): enables, IEA; IBA
